extrinsic component of omegasome membrane
Bos taurus, Gene Ontology annotations

The component of the omegasome membrane consisting of gene products and protein complexes that are loosely bound to one of its surfaces, but not integrated into the hydrophobic region.

Identifier: GO:0097629
Synonyms: extrinsic to omegasome membrane
Parent terms: is a extrinsic component of organelle membrane; part of omegasome membrane
Aspect: cellular component
Evidence codes: IBA biological aspect of ancestor; IEA electronic annotation

Genes annotated directly (1):
- ATG14 (autophagy related 14): is active in, IBA | located in, IEA
